Phenotype: abnormal linear vestibular evoked potential
Species: Mus musculus
Database: Mouse Genome Informatics, Mammalian Phenotype annotations of single-gene genotypes
Description: anomaly in the biphasic response elicited by linear acceleration transients (usually jerk pulses to an animal's head); normally, this response is measured by electrophysiological activity of the peripheral vestibular nerve; this assesses the function of the gravity receptor system including the utricles and saccules of the inner ear
Identifier: MP:0004812
Synonyms: abnormal linear vestibular compound action potentials; abnormal VeSPs
Parent terms: is a abnormal vestibular system physiology
Child terms with annotated genes: absent linear vestibular evoked potential (20); reduced linear vestibular evoked potential (14)

Genes whose perturbation gives this phenotype (5):
- Bloc1s5 (biogenesis of lysosomal organelles complex-1, subunit 5, muted): Bloc1s5<mu>/Bloc1s5<mu> PMID:15109702
- Bloc1s6 (biogenesis of lysosomal organelles complex-1, subunit 6, pallidin): Bloc1s6<pa>/Bloc1s6<pa> PMID:15109702
- Ctnna2 (catenin alpha 2): Ctnna2<cdf>/Ctnna2<+> PMID:16235133
- Kcna10 (potassium voltage-gated channel, shaker-related subfamily, member 10): Kcna10<tm1Lex>/Kcna10<tm1Lex> PMID:23528307
- Slc30a4 (solute carrier family 30 (zinc transporter), member 4): Slc30a4<lm>/Slc30a4<lm> PMID:15109702

Further genes annotated to more specific terms (25):
- Sptbn4 (spectrin beta, non-erythrocytic 4)
- Nox3 (NADPH oxidase 3)
- Espn (espin)
- Clrn1 (clarin 1)
- Myo7a (myosin VIIA)
- Pou3f4 (POU domain, class 3, transcription factor 4)
- Pcdh15 (protocadherin 15)
- Kcne1 (potassium voltage-gated channel, Isk-related subfamily, member 1)
- Sobp (sine oculis binding protein)
- Grxcr2 (glutaredoxin, cysteine rich 2)
- Hr (Hr, lysine demethylase and nuclear receptor corepressor)
- Atp2b2 (ATPase, Ca++ transporting, plasma membrane 2)
- Cdh23 (cadherin related 23 (otocadherin))
- Coch (cochlin)
- Slc4a11 (solute carrier family 4, sodium bicarbonate transporter-like, member 11)
- Myo6 (myosin VI)
- Wnt1 (WNT family member 1)
- Qki (quaking, KH domain containing RNA binding)
- Ush1g (USH1 protein network component sans)
- Tmie (transmembrane inner ear)
- Otop1 (otopetrin 1)
- Grid2 (glutamate receptor, ionotropic, delta 2)
- Ap3d1 (adaptor-related protein complex 3, delta 1 subunit)
- Cyba (cytochrome b-245, alpha polypeptide)
- Mbp (myelin basic protein)
